# Hair Follicle

Organism: Mus musculus
Source: miEAA, miRWalk Organs mature

microRNAs (1):
mmu-miR-31-5p
